iModulon: SPI9 iModulon
Species: Salmonella enterica Typhimurium LT2
Database: iModulonDB, dataset core
Category: Uncharacterized
Method: independent component analysis of an RNA expression compendium
Expression variance explained: 0.11%

Member genes:
- STM2690: putative outer membrane efflux protein [Cell wall/membrane/envelope biogenesis]
- STM2691: putative ABC transporter transmembrane region [Defense mechanisms]
- STM2692: putative HlyD family secretion protein [Cell wall/membrane/envelope biogenesis]
- rbsK (STM3885): ribokinase [Coenzyme transport and metabolism]
